# long QT syndrome 13

Organism: Mus musculus
Source: Alliance of Genome Resources disease annotations
Evidence codes: IEA electronic annotation

A long QT syndrome that has material basis in dominant inheritance of mutation in the KCNJ5 gene on chromosome 11q24.3.

Associated genes (1):
- Kcnj5 (potassium inwardly-rectifying channel, subfamily J, member 5): implicated via orthology, IEA based on KCNJ5 (Hsa)

Identifier: DOID:0110654
Synonyms: LQT13
Parent terms: is a autosomal dominant disease; is a long QT syndrome
